Organism: Homo sapiens
Source: Enrichr library Jensen DISEASES
Set type: genes associated with a disease
Resource: http://diseases.jensenlab.org/

Genes (40):
EIF2B3, MTRF1L, SNCA, MT-ND1, TIMM8A, HIKESHI, MFN1, NBAS, SLC52A2, PLA2G6, NR2F1, C19orf12, RHBDL1, WFS1, PANK2, ANTXR1, ATP1A3, MIEF1, ATAD3A, MT-ND3, EIF2B1, ZFP90, FIS1, TCIRG1, TMEM126A,
EIF2B4, MTRF1, MIEF2, OPA1, OPN4, EIF2B5, DNM1L, MFF, MT-ND5, YME1L1, IMMT, MTRFR, WDR73, MTPAP, CISD2

Gene list: Optic atrophy
